Set: liver hypoplasia
Species: Mus musculus (genes given as human orthologs)
Database: Harmonizome dataset MPO Gene-Phenotype Associations
Description: underdevelopment or reduced size of the liver, usually due to a reduced number of cells, (Mammalian Phenotype Ontology, MP_0000600)
Link: http://www.informatics.jax.org/searches/Phat.cgi?id=MP:0000600
Set type: phenotype
Association: gene-phenotype associations from phenotyping studies of knockout mice
Measurement: association by various assays depending on phenotype

Genes (49):
- ARF6 (ARF GTPase 6)
- ARHGAP1 (Rho GTPase activating protein 1)
- ARID3A (AT-rich interaction domain 3A)
- ARIH2 (ariadne RBR E3 ubiquitin protein ligase 2)
- BAG1 (BAG cochaperone 1)
- CTHRC1 (collagen triple helix repeat containing 1)
- EIF6 (eukaryotic translation initiation factor 6)
- EPOR (erythropoietin receptor)
- ERN1 (endoplasmic reticulum to nucleus signaling 1)
- GATA1 (GATA binding protein 1)
- GATA2 (GATA binding protein 2)
- HGF (hepatocyte growth factor)
- HLX (H2.0 like homeobox)
- IKZF1 (IKAROS family zinc finger 1)
- JARID2 (jumonji and AT-rich interaction domain containing 2)
- JMJD6 (jumonji domain containing 6, arginine demethylase and lysine hydroxylase)
- KAT6A (lysine acetyltransferase 6A)
- KITLG (KIT ligand)
- KMT2A (lysine methyltransferase 2A)
- KRAS (KRas proto-oncogene, GTPase)
- LHX2 (LIM homeobox 2)
- LIG1 (DNA ligase 1)
- LSR (lipolysis stimulated lipoprotein receptor)
- MBTD1 (mbt domain containing 1)
- MEIS1 (Meis homeobox 1)
- MYCN (MYCN proto-oncogene, bHLH transcription factor)
- NF1 (neurofibromin 1)
- PBX1 (PBX homeobox 1)
- RAF1 (Raf-1 proto-oncogene, serine/threonine kinase)
- RB1 (RB transcriptional corepressor 1)
- RDH10 (retinol dehydrogenase 10)
- RELA (RELA proto-oncogene, NF-kB subunit)
- RUNX2 (RUNX family transcription factor 2)
- SLC20A1 (solute carrier family 20 member 1)
- SOCS3 (suppressor of cytokine signaling 3)
- SOX17 (SRY-box transcription factor 17)
- SP3 (Sp3 transcription factor)
- SPEN (spen family transcriptional repressor)
- SPTBN1 (spectrin beta, non-erythrocytic 1)
- TACC3 (transforming acidic coiled-coil containing protein 3)
- TCEA1 (transcription elongation factor A1)
- TNIP1 (TNFAIP3 interacting protein 1)
- TP53 (tumor protein p53)
- TSC1 (TSC complex subunit 1)
- TSC2 (TSC complex subunit 2)
- TTC7A (tetratricopeptide repeat domain 7A)
- WT1 (WT1 transcription factor)
- XBP1 (X-box binding protein 1)
- YBX1 (Y-box binding protein 1)
